Organism: Homo sapiens
Source: DGIdb

Targets (12):
- ABCB1 (ATP binding cassette subfamily B member 1): PharmGKB
- ALDH1A1 (aldehyde dehydrogenase 1 family member A1): DTC
- CYP3A4 (cytochrome P450 family 3 subfamily A member 4): DTC
- EHMT2 (euchromatic histone lysine methyltransferase 2): DTC
- F2 (coagulation factor II, thrombin): DTC
- GMNN (geminin DNA replication inhibitor): DTC
- HSD17B10 (hydroxysteroid 17-beta dehydrogenase 10): DTC
- HSP90AA1 (heat shock protein 90 alpha family class A member 1): DTC
- HSP90AB1 (heat shock protein 90 alpha family class B member 1): DTC
- SLCO1B1 (solute carrier organic anion transporter family member 1B1): DTC
- SLCO1B3 (solute carrier organic anion transporter family member 1B3): DTC
- SLCO2B1 (solute carrier organic anion transporter family member 2B1): DTC

Compound: SILIBININ
